Organism: Mus musculus
Source: Enrichr library MGI Mammalian Phenotype 2017
Set type: genes associated with a phenotype

Genes (56):
- AKAP17BP
- Akap9 (A kinase anchor protein 9)
- Apaf1 (apoptotic peptidase activating factor 1)
- Arid3b (AT-rich interaction domain 3B)
- Braf (B-Raf proto-oncogene, serine/threonine kinase)
- Ccm2 (cerebral cavernous malformation 2)
- Ccno (cyclin O)
- Cdk5rap2 (CDK5 regulatory subunit associated protein 2)
- Chuk (conserved helix-loop-helix ubiquitous kinase)
- Clcn7 (chloride channel, voltage-sensitive 7)
- Col2a1 (collagen, type II, alpha 1)
- Cpap (centrosome assembly and centriole elongation protein)
- Ctnnb1 (catenin beta 1)
- Ctnnbip1 (catenin beta interacting protein 1)
- Disp1 (dispatched RND transporter family member 1)
- Dkk1 (dickkopf WNT signaling pathway inhibitor 1)
- Dnah5 (dynein, axonemal, heavy chain 5)
- Ep300 (E1A binding protein p300)
- Fgfr1 (fibroblast growth factor receptor 1)
- Fgfr2 (fibroblast growth factor receptor 2)
- Fgfr3 (fibroblast growth factor receptor 3)
- Foxh1 (forkhead box H1)
- Foxq1 (forkhead box Q1)
- Frem2 (Fras1 related extracellular matrix protein 2)
- G6pdx (glucose-6-phosphate dehydrogenase X-linked)
- Hira (histone cell cycle regulator)
- Hoxa1 (homeobox A1)
- Htt (huntingtin)
- Ift122 (intraflagellar transport 122)
- Itgb1 (integrin beta 1 (fibronectin receptor beta))
- Kif20b (kinesin family member 20B)
- Klhdc2 (kelch domain containing 2)
- Kmt2b (lysine (K)-specific methyltransferase 2B)
- Lama5 (laminin, alpha 5)
- Lhx1 (LIM homeobox protein 1)
- Lhx2 (LIM homeobox protein 2)
- Lima1 (LIM domain and actin binding 1)
- Lrp2 (low density lipoprotein receptor-related protein 2)
- Lrp6 (low density lipoprotein receptor-related protein 6)
- Lrrk1 (leucine-rich repeat kinase 1)
- Mapk7 (mitogen-activated protein kinase 7)
- Mbd4 (methyl-CpG binding domain protein 4)
- Mthfd1l (methylenetetrahydrofolate dehydrogenase (NADP+ dependent) 1-like)
- Nipbl (NIPBL cohesin loading factor)
- Nog (noggin)
- Ptch1 (patched 1)
- Pthlh (parathyroid hormone-like peptide)
- Ptk2 (PTK2 protein tyrosine kinase 2)
- Sfn (stratifin)
- Sirt1 (sirtuin 1)
- Slc39a4 (solute carrier family 39 (zinc transporter), member 4)
- Tfap2a (transcription factor AP-2, alpha)
- Tulp3 (TUB like protein 3)
- Twist2 (twist basic helix-loop-helix transcription factor 2)
- Twsg1 (twisted gastrulation BMP signaling modulator 1)
- Zic3 (zinc finger protein of the cerebellum 3)

Gene list: MP:0000432 abnormal head morphology
